Transcription factor: RFX4 (regulatory factor X4)
Species: Homo sapiens
Database: ChEA3, ARCHS4 co-expression library
Content: the 300 genes whose expression follows the factor's most closely across public RNA-seq samples

Co-expressed genes (300):
NTRK2, GPM6B, SLC1A3, JAM2, TTYH1, NPAS3, PTPRZ1, RGMA, QKI, PTN, ATP1B2, AQP4, PMP2, MEGF10, SOX2, PON2, ITGB8, FZD3, SOX9, FABP7, SNCAIP, PHYHIPL, DTNA, SALL3, CKB,
ILDR2, LRIG1, CRISPLD1, MLC1, TCF12, POU3F2, CDO1, DCLK2, FEZ1, CDH2, SYT11, FXYD6, FAM181B, CREB5, CTNND2, FGFBP3, MARCKS, TSPAN3, DBI, ID4, BCHE, MAGED1, SALL1, HEPN1, FAM181A,
EDNRB, ATP1A2, BBOX1, ABAT, SCRG1, NFIA, CNTFR, ADGRV1, KIF1B, TMEM47, SLC35F1, NTN1, HEY1, BOC, MAGED4B, CLU, BRINP3, KIF21A, SOX1, SCHIP1, POU3F4, POU3F3, CRB1, ABI2, HMGCS1,
SEMA5B, TSPAN11, LSAMP, NR2F1, NKAIN3, CA14, CNN3, TUBA1A, ELOVL2, PLPP3, LGI1, BCAN, CSPG5, WLS, CACHD1, PAX3, ANKFN1, MAP2, PFN2, DNAAF19, SLITRK2, DDR1, WSCD1, ALDH7A1, DNALI1,
KCNN3, KCNJ10, SOX21, PSRC1, LIX1, FAT3, TUBB2B, CHD7, GDPD2, SRI, FAM187A, SDK2, DPYSL5, WSB1, SPON1, SLIT1, BAALC, KIAA1958, SPAG16, MPDZ, STOX2, MLF1, LYPD1, IGDCC4, WASF3,
ZNF521, ADGRL3, CBX5, NHSL1, VANGL2, SRGAP3, EPHB1, ETV1, LRRN1, GAREM2, IFT81, FAM47A, NIM1K, SPARCL1, RPS26P5, APC, IGSF11, CTNNA2, DPYSL2, CRB2, PLEKHG1, RND2, RPL12, DTX4, ZNF532,
NOVA1, ANXA11, MT3, ZFHX4, CCDC180, RUFY3, KLHDC8A, MARCKSL1, MKRN3, CNPY1, CATSPERZ, CSRP2, BBS2, NF1P7, SLCO1C1, FAM182B, MAPK10, GFAP, TRIB2, LRRC4C, S100B, UOX, CCDC181, SCD5, FIBIN,
RCN2, MID1, ZDHHC5, TCF4, GATM, SEMA6D, TMEM231, TUBA3C, COLGALT2, GLI3, LRRN3, ARNT2, RNFT2, TMEM67, PNMA2, DENND2A, RTN3, SOX6, SPAG9, MYEF2, NCAN, WDR1, MSMO1, LDLRAD3, BBS1,
TOX3, FAM171B, CHL1, FLII, TRIM2, RFX3, TMSB15A, TCTN2, SULT1C4, LRP4, AUTS2, TPM3, LIFR, ADCY2, ADGRG1, JAKMIP2, SEPTIN7, ANKRD7, SLC15A2, RNF180, DRAXIN, MAGI2, FUT9, VEPH1, SLC1A2,
MAGI1, MASP1, PHF7, GPRC5B, ATP13A4, RFTN2, LHFPL6, GRIA1, ALDH6A1, SLC44A5, BTBD17, DENND5B, MYH9, FAM120A, ISY1-RAB43, SNX2P2, EFCAB6, GET1, DOK5, NREP, PTCH1, CDH4, TSSK1B, OAZ1, ADGRB3,
ZNF462, NRCAM, MAPK4, FIGN, ELF4, LRRC59, MIPEPP3, DOCK7, SMARCD2, SZRD1, ADAMTS3, LRRN2, SEPTIN3, CXXC4, TLN1, DAZAP1, TMSB15B, ZNF423, PPP6R1, ANKRD6, PCDHGB6, RAB35, PSD2, WNT7A, PCDHGC3,
CCND2, S100A11, PHLPP1, H2AC1, METRN, MYO1C, ZDHHC15, ADCYAP1R1, SEPTIN2, TENM4, MAGED4, FBXO21, NCAM1, IQGAP1, HNRNPL, ADCY8, NTRK3, IFT22, SRGAP1, ENHO, SCRN1, H2BC1, GPM6A, PTBP3, ZBTB20
